Phenotype: intracellular sodium ion homeostasis
Species: Danio rerio
Database: ZFIN single-gene phenotypes, by affected structure or process
Description: A homeostatic process involved in the maintenance of a steady state level of sodium ions within a cell.
Identifier: GO:0006883
Synonyms: cellular sodium ion homeostasis
Parent terms: is a intracellular monoatomic cation homeostasis; is a sodium ion homeostasis
Aspect: biological process

Genes whose perturbation gives this phenotype (3):
- ap1b1 (adaptor related protein complex 1 subunit beta 1): (decreased process quality) ap1b1<tm246a/tm246a> ZDB-PUB-130425-2; (decreased process quality) ap1b1<t20325/t20325> ZDB-PUB-130425-2
- atp6v1aa (ATPase H+ transporting V1 subunit Aa): (disrupted) AB + MO1-atp6v1aa ZDB-PUB-070212-26
- nr3c1 (nuclear receptor subfamily 3, group C, member 1 (glucocorticoid receptor)): (disrupted) WT + MO2-nr3c1 ZDB-PUB-131218-2
